autosomal recessive nonsyndromic deafness 120
Homo sapiens, Alliance of Genome Resources disease annotations

An autosomal recessive nonsyndromic deafness characterized by congenital or prelingual onset of severe to profound sensorineural hearing loss that has material basis in homozygous mutation in the MINAR2 gene on chromosome 5q23.

Identifier: DOID:0070674
Synonyms: autosomal recessive deafness 120; DFNB120; HEARING LOSS, AUTOSOMAL RECESSIVE 120
Parent terms: is a autosomal recessive nonsyndromic deafness
Evidence codes: IAGP association of genotype and phenotype

Associated genes (1):
- MINAR2 (membrane integral NOTCH2 associated receptor 2): implicated, IAGP
